# cysteine-type aminopeptidase activity

Organism: Candida parapsilosis CDC317
Source: Gene Ontology annotations
Aspect: molecular function
Evidence codes: IEA electronic annotation

Catalysis of the hydrolysis of a single N-terminal amino acid residue from a polypeptide chain by a mechanism in which the sulfhydryl group of a cysteine residue at the active center acts as a nucleophile.

Genes annotated directly (1):
- LAP3 (bleomycin hydrolase): enables, IEA

Identifier: GO:0070005
Parent terms: is a aminopeptidase activity; is a cysteine-type exopeptidase activity
